Organism: Homo sapiens
Source: ChEA3 tissue library, heart
Content: genes co-expressed with the factor in samples of this tissue

Co-expressed genes (300):
RNF182, YIPF5, FAM114A1, LCTL, BASP1, ANO10, PAPPA, ANXA2, TMEM200A, GPRIN1, IKBIP, CDK7, SLC1A1, TBL2, PGM3, PLIN3, FLNA, PRSS12, MINPP1, EVA1A, P4HA1, PTCHD4, PAWR, ELOVL4, NAT1,
FN1, CFAP300, EXT1, CBS, NT5E, FCHSD1, TXN, BUB3, NRIP3, SURF4, PDIA5, ALG1, ALDH18A1, ASPHD2, IFNE, DEPDC7, MYO1B, YIPF2, TMED2, SMURF2, P4HA2, EXT2, GPX8, SRPRB, PRR5L,
NIBAN2, APC2, LOXL2, FKBP14, SLC2A10, TEKTIP1, THBS1, OPN3, LTB4R2, MTCL3, PAPSS2, RGS20, SLC4A7, TLCD1, SENP3-EIF4A1, FANK1, GLB1L, RP11-613M10.8, CLPTM1L, OSTC, LOXL3, ACLY, AXL, CKAP4, LRRC8E,
SDC1, PDLIM4, MSL3B, LIPG, PRUNE2, MPZL1, ALCAM, DYNLT4, TPBG, CALU, UCHL1, SLC39A6, CTPS1, STT3A, COL1A2, ITGB5, ADAM9, ERCC2, GALNT5, ASCC3, GFPT1, ARF6, HHIPL1, TMEM181, ATP6AP2,
PLOD2, VAV2, ACTN1, FBN1, SEMA4F, INHBA, PIGV, TMX1, IFT52, ITGB1, APMAP, SLC39A11, GOLT1B, TIGAR, LRRC59, UCK2, RGS10, ADCY7, NME1, RAI14, PI4K2B, PGM2L1, TM7SF3, PSD2, PXDN,
DDAH1, CDKN2A, NLRP10, KDELR3, DENND10, TWF1, PWP1, RPSAP12, NSF, IFITM10, GBA1LP, HARBI1, DZIP1, LRRC56, DNASE2, ATP6V1A, CNN3, PGM2, GPR176, AMMECR1, GGN, SEC24A, C12orf75, ENTPD7, TPST1,
SERP1, BBS7, BZW1, RPN2, ALG2, DKK1, HSF2BP, SYNC, KDELR2, OTUB2, ACTN4, CCDC110, CCIN, TES, RGS4, OXTR, ZFP69B, EPS8L2, RPL29P19, TVP23C-CDRT4, FRMD6, VOPP1, POLH, GALNT1, POP1,
EDIL3, MOCOS, SLC25A43, COL5A2, CERKL, WDFY1, GPC4, CDH4, KYAT3, PLCB3, ALG5, CAP1, SEZ6L2, SLC17A9, TOR1A, SLC2A6, CCND1, ARF4, SNX25, GLIPR1, WDR1, MAN2A1, CORO1C, DNAI3, DLX1,
RRAS2, PRAG1, AP1S1, TARS1, HSPA8P4, EDA2R, FSTL1, KCNS1, C6orf132, AC090094.1, DOK1, AK5, GPR180, SHC3, NABP1, SLC9D1, LMAN1, ETHE1, TMEM243, FOXL2, UGDH, DDB2, TRIM46, TM6SF2, SLC35B3,
PIEZO1, CALD1, LOX, ABHD17C, WNK4, ASPHD1, COPB1, SEPTIN11, EIF2S2, BZW1P2, OSBPL3, ZNF425, RNPEP, COL8A1, APCDD1L, IFNWP19, STX1A, ATP8B2, PRSS53, NRBF2, NQO1, ANXA5, ITGA2, ITGA5, GOLGA5,
DAW1, TWSG1, FTSJ1, SLC9A7, RP11-686D22.7, RCN3, COPB2, SPRED3, CHIC2, TNFRSF11B, GALNT10, SEL1L3, TMEM171, CLMP, KRTAP1-5, GPR156, ADAM12, PAPSS1, ANO7, FAM171B, SLC7A5P1, NUDT11, E2F3, MCFD2, SUSD1,
MATN3, THBS2, RAP1GDS1, GNG12, TP53, TAF13, ALDH1L2, TTC7A, ULBP3, RARS1, ZUP1, CA12, MTHFD1L, PSG5, SLC1A5, MICAL1, ARMC9, PDLIM2, ADTRP, SDF2, PLK3, AMOTL2, DDOST, STIMATE, APRT

Transcription factor: ZNF560 (zinc finger protein 560)
